Organism: Mus musculus
Source: MSigDB 2026.2.Mm, GO biological process

Members (47):
- Tnf (tumor necrosis factor)
- Stard4 (StAR related lipid transfer domain containing 4)
- Abcg4 (ATP binding cassette subfamily G member 4)
- Qki (quaking, KH domain containing RNA binding)
- Fdps (farnesyl diphosphate synthetase)
- Akt1 (Akt serine/threonine kinase 1)
- Mc2r (melanocortin 2 receptor)
- Paqr3 (progestin and adipoQ receptor family member III)
- Igf2 (insulin-like growth factor 2)
- Igf1 (insulin-like growth factor 1)
- Nr5a2 (nuclear receptor subfamily 5, group A, member 2)
- Cyp7a1 (cytochrome P450, family 7, subfamily a, polypeptide 1)
- Pomc (pro-opiomelanocortin-alpha)
- Insig1 (insulin induced gene 1)
- Gpr146 (G protein-coupled receptor 146)
- Insig2 (insulin induced gene 2)
- Srebf2 (sterol regulatory element binding factor 2)
- Pck1 (phosphoenolpyruvate carboxykinase 1, cytosolic)
- Gh (growth hormone)
- Dab2 (disabled 2, mitogen-responsive phosphoprotein)
- Igf1r (insulin-like growth factor I receptor)
- Mbtps1 (membrane-bound transcription factor peptidase, site 1)
- Bmp6 (bone morphogenetic protein 6)
- Sec14l2 (SEC14-like lipid binding 2)
- Chlsn (cholesin)
- Nr1d1 (nuclear receptor subfamily 1, group D, member 1)
- Mbtps2 (membrane-bound transcription factor peptidase, site 2)
- Ifng (interferon gamma)
- Mapk1 (mitogen-activated protein kinase 1)
- Gnai1 (G protein subunit alpha i1)
- Ppargc1a (peroxisome proliferative activated receptor, gamma, coactivator 1 alpha)
- Kpnb1 (karyopherin subunit beta 1)
- Star (steroidogenic acute regulatory protein)
- Abcg1 (ATP binding cassette subfamily G member 1)
- Wnt4 (WNT family member 4)
- Fgf1 (fibroblast growth factor 1)
- Cyp17a1 (cytochrome P450, family 17, subfamily a, polypeptide 1)
- Adora2b (adenosine A2b receptor)
- Fshb (follicle stimulating hormone beta)
- Scap (SREBF chaperone)
- Il1a (interleukin 1 alpha)
- Srebf1 (sterol regulatory element binding transcription factor 1)
- Scp2 (sterol carrier protein 2, liver)
- Cga (glycoprotein hormones, alpha subunit)
- Prkaca (protein kinase, cAMP dependent, catalytic, alpha)
- Npy1r (neuropeptide Y receptor Y1)
- Por (cytochrome p450 oxidoreductase)

Gene list: GOBP_POSITIVE_REGULATION_OF_STEROID_BIOSYNTHETIC_PROCESS
positive regulation of steroid biosynthetic process
Exact source: GO:0010893
